Microglial cell, Primary visual cortex
Mus musculus, CellMarker 2.0

Cell Ontology: CL:0000129
Papers: Vision-dependent specification of cell types and function in the developing cortex. Cell 2022 (PMID 35063073)
Tissue: Primary visual cortex
Condition: normal

Marker genes (3):
- Inpp5d (inositol polyphosphate-5-phosphatase D): experiment (PMID 35063073)
- Arhgap45 (Rho GTPase activating protein 45): experiment (PMID 35063073)
- Cx3cr: experiment (PMID 35063073)
